Organism: Homo sapiens
Source: DisGeNET, all sources
Class: Sign or Symptom

Score 0.3 or more (4):
TGFBR2, EPO, IFNA2, TNFRSF10A

Score 0.1 to 0.3 (345):
ALAD, SERPINA6, ALB, IL10, NR3C1, ABL1, BCL2, DMD, SLC26A4, SOD1, TLR4, CCND1, BCR, BTK, CALR, HFE, HLA-B, KIT, KRAS, NFKB2, PIK3CA, PRKAR1A, PRTN3, RARA, RET,
RPS27, SDHD, STAT3, TSHR, OPTN, PPARGC1A, ACADM, ALAS2, ANG, SLC25A4, ANXA11, BIRC3, FAS, ATM, ATP7A, ATRX, BCL6, BMPR1A, C1QBP, C4A, CFAP410, CAV3, RUNX1, CCNF, CD79A,
CD79B, CHRND, CCR1, ABCC2, COL1A1, COL4A1, COL5A1, COL5A2, COL6A2, CPT1A, CPT2, CRP, NKX2-5, CTLA4, CTNNB1, DAO, DBH, DCTN1, DDB2, DLST, ELANE, EPHA4, EPOR, ERBB4, ERCC2,
ERCC3, ERCC4, ERCC5, FGFR1, FH, FOXE1, FTL, FUS, GATA1, GATA2, GBA1, GCH1, GCK, GLA, GLE1, GLI2, GNAS, GPR35, GPT, MSH6, HBA1, HBA2, CFH, HLA-DPA1, HLA-DPB1,
HLA-DRB1, HMGCL, HNF4A, HNRNPA1, CFI, IGH, IGHM, IGLL1, IL1B, IL6, IL12A, IL12B, IL12RB1, INSR, IRF5, JAK2, KCNQ2, KCNQ3, LBR, EPCAM, MAX, CD46, MDH2, MEFV, MEN1,
MET, MLH1, MPL, MSH2, MST1, MT-CO1, MT-CO2, MT-CO3, MT-ND1, MT-ND4, MT-ND5, MT-ND6, MT-TF, MT-TH, MT-TK, MT-TL1, MT-TQ, MT-TS1, MT-TS2, MT-TW, MUSK, MYD88, MYH7, NAB2, NEFH,
NEK1, NPM1, NUMA1, OPA1, OTX2, PDGFRA, PFN1, PHKA2, PHKG2, PIGA, PIK3R1, PLEC, PML, PMS1, PMS2, PODXL, POLG, PON1, PON2, PON3, POU1F1, POU2AF1, PRKACA, PROP1, PRPH,
PTPN3, PTPN11, ALDH18A1, RPL5, RPL11, RPL15, RPL18, RPL26, RPL27, RPL35A, RPS7, RPS10, RPS15A, RPS17, RPS19, RPS20, RPS24, RPS26, RPS28, RPS29, ATXN2, SCN2A, SCN8A, SCNN1A, SCNN1B,
SCNN1G, SDHA, SDHB, SDHC, SLC3A1, SLC5A5, SLC11A1, SLC12A3, SLC18A2, SLC18A3, SOX2, SOX3, SPAST, SPIB, SPTB, STAT4, STAT5B, STAT6, TAFAZZIN, TCF4, HNF1A, TCF3, MLX, TFR2, TG,
NKX2-1, TNF, TNXB, TPO, TSC1, TSC2, TSHB, TTPA, VCP, VHL, WAS, WIPF1, XPA, XPC, ZBTB16, PAX8, LHX3, FGF23, TAF15, DYSF, KLRC4, SLC25A11, CDK13, PDE8B, HESX1,
SYNJ1, SQSTM1, BCL10, AIP, PSTPIP1, TBX19, USP8, VAPB, KIF23, PREPL, MATR3, DNAJC6, FIG4, ARNT2, TNFSF15, SH2B3, DNM1L, IKZF1, WARS2, MALT1, AFG3L2, RPL35, POLG2, FAN1, UNC13A,
KIF1B, VPS13A, ATP13A2, TARDBP, TNPO3, MMACHC, CHMP2B, PTPN22, MLH3, FOXP1, COQ2, MMADHC, TBK1, BLNK, UBQLN2, SLC40A1, RRM2B, DUOX2, PNPLA8, PDE11A, PIGT, ERAP1, ADA2, TREM2, TET2,
QRICH1, BCOR, SDHAF2, STEAP3, POMGNT1, TMEM127, AGK, GLT8D1, BTNL2, LRRC8A, TWNK, ARID1B, NLRC4, CDH23, SEMA4A, NABP1, MMEL1, CDC73, TBL1XR1, ARMC5, SLC2A10, FIP1L1, GPR101, TRAF7, TUBB6,
HAVCR2, LHX4, TSR2, TBCK, PRRT2, NLRP3, SLC25A26, CCDC78, PROKR2, IL23R, NAGS, C9orf72, UNC80, UBAC2, IRF2BP2, IYD, CHCHD10, DUOXA2, HELLPAR, IL12A-AS1

Score below 0.1, mostly text-mined (410):
IL1A MTR SLC6A4 ACLY IFNA1 IFNA13 EGFR IL1RN CNTN3 POMC PTH SLC17A5 ACAD8 SMCP CD274 MOCOS ZC4H2 COPD BDNF BGLAP BID CISH COMT ACE GH1
IFNG IL2 ABCB1 PRKAA1 PRKAA2 PRKAB1 RNASEL RYR1 SGCA TYMS VEGFA TNFSF13B IL37 DESI1 CDAN1 SLC35G1 ACHE ACR KLK3 AQP4 OPN1SW BRAF CA3 CASR CAT
CD14 CD59 CDK4 CREB1 MAPK14 CSF3 CYP19A1 ESR1 GABPA GRM5 HCRT HP IFNB1 IGF1 CXCL8 CXCL10 KDR LALBA MIP NDUFS4 NFE2L2 NOS2 PAM PTGDS RPE
ACSM3 TNFRSF1B TTR NR0B2 RTCA NBEAL2 SIRT1 PNKD TRIM63 SERPINA3 ACP5 ACTG1 ACTG2 ACTN3 ADH5 ADRB1 AGRP AIF1 ABCD1 AMBP AMT AMY1A AMY1B AMY1C ANGPT1
ANPEP APCS APOA2 APOE APRT AR ARR3 STS BCS1L CEACAM1 TSPO SERPING1 C3 CACNA1F CAD CALCR CALM1 CALM2 CALM3 CBS KRIT1 MS4A1 CD27 CD44 CD69
CDKN2A COL11A2 CPB1 CRH CRK CS CSE1L CSF2 CSTA CTSL CXADR CYLD DBI CFD DHFR DLAT DUSP4 DUT E2F1 EEF1A2 ELK3 ELN ERBB2 ETFDH FAAH
EFEMP1 FES FGF8 VEGFD GAD1 GAD2 GDF2 GDNF GGT1 GJA1 GPER1 GSN GSTZ1 HLA-A NR4A1 HPT HSD11B2 HSPA4 HSPB1 HSPB2 HTR2A IDS IDUA IFI27 IGFBP3
IGFBP7 IL6R IL15 IL18 IDO1 ITGA5 ITGAV KRT7 LAMC2 LEP LPA LTA LTBP3 MB MBNL1 MEF2C MFAP1 MIF CXCL9 ATXN3 MMP9 MT1E MTHFR NR4A2 RNR2
MUC1 NARS1 NOS1 NPY1R OAS2 OPRD1 P2RX4 P2RX5 P2RY1 P4HB PAEP PAH PDC PDCD1 POLA1 CFP PGC PIK3CB PIK3CD PIK3CG PLAU PPARG PPP1R3C PKN1 PRKG1
MAPK1 PRL PTGS2 PTN PTPRR PXN PYGM RARRES2 OPN1LW REST ROS1 TSPAN31 ATXN1 CCL2 CCL5 CCL11 CCL18 MAP2K4 SFPQ SGCG SLC1A2 SLC2A4 SLC6A2 SLC6A8 SOAT1
SOD2 SON SPARC SPG7 SPP1 SPTBN1 SRM TBXT ADAM17 TAL1 TAT CRIPTO3 TFRC TCHH TNFRSF1A TNNC1 TNNI3 TNNT1 TP53 TPH1 TST TTK TTN TXN VCAM1
VIP TRPV1 XK XPO1 YWHAG ZNF35 ZNF143 AIMP2 BAS ELP1 SOCS1 EIF3A HDAC3 DLEU2 PER3 TIMELESS WASF1 HSPB3 SOCS3 ARTN ASIC3 OTOF LIPG GRAP2 FHL5
GDF15 CLOCK CARTPT KLK4 CTR9 HDAC4 NR1I3 CHAF1A ATP6AP2 MPZL2 TRIM13 ABCC4 YAP1 MERTK CXCL13 AHSA1 GIPC1 C1QL1 RAB40B IMMT DSTN ADRM1 COPE ACOT7 NLRP1
SETX JMJD6 SIRT3 PLA2G15 RAB3GAP2 PART1 RNF19A SOSTDC1 POLDIP2 LRIT1 IL36A CRCP HPGDS REM1 FLVCR1 PYCARD PADI1 LMCD1 PIK3R4 APH1A JPT1 SCLY SLCO1C1 NANS UGT1A1
TEX10 ACSS2 CTNNBL1 CHPT1 WDR18 NLN GBA3 GRHL3 TNMD MTMR14 PDIA2 PPP1R3B SHCBP1 CAMKMT DHDDS RAB11FIP1 DNAJC5 LPAL2 SPNS1 POLDIP3 EBPL TRIM55 ACCS PTPN5 DUOXA1
GGTLC1 IL17F LRRK2 TPH2 CANT1 NMS PPARGC1B CD109 PTRH1 SESN3 SGO1 LVRN MPEG1 FOXK1 ACTBL2 LINC01194 MIRLET7B MIR145 POTEKP POTEM CXADRP1 GGTLC5P MIR629 GGTLC3 GGT2P
GGTLC4P CRPPA PSS TLX1NB MFT2 MIR320C1 APELA P2RX5-TAX1BP3 LOC102724197 H3P10

Disease: Fatigue
UMLS: C0015672
